zinc efflux transmembrane transporter activity
Xenopus laevis, Gene Ontology annotations

Enables the transfer of a zinc ion or zinc ions from the inside of the cell to the outside of the cell across a membrane.

Identifier: GO:0022883
Synonyms: zinc efflux permease activity
Parent terms: is a zinc ion transmembrane transporter activity; is a monoatomic cation efflux transmembrane transporter activity
Aspect: molecular function
Evidence codes: ISS sequence or structural similarity

Genes annotated directly (2):
- slc39a9.L (solute carrier family 39 member 9 L homeolog): enables, ISS
- slc39a9.S (solute carrier family 39 member 9 S homeolog): enables, ISS
